CUT catabolic process
Saccharomyces cerevisiae S288C, Gene Ontology annotations

The chemical reactions and pathways resulting in the breakdown of cryptic unstable transcripts (CUTs).

Identifier: GO:0071034
Synonyms: cryptic unstable transcript catabolic process
Parent terms: is a RNA catabolic process
Child terms with annotated genes: nuclear polyadenylation-dependent CUT catabolic process (10)
Aspect: biological process
Evidence codes: IBA biological aspect of ancestor; IEA electronic annotation; IMP mutant phenotype

Genes annotated directly (5):
- NRD1 (Nrd1 complex RNA-binding subunit): involved in, IMP PMID:16973436
- RRP40 (exosome non-catalytic core subunit RRP40): involved in, IBA
- NAB3 (Nab3p): involved in, IMP PMID:16973436
- RRP4 (exosome non-catalytic core subunit RRP4): involved in, IBA
- DIS3 (exosome catalytic subunit DIS3): involved in, IEA

Further genes annotated to more specific terms (9):
- AIR1 (TRAMP complex RNA-binding subunit)
- AIR2 (TRAMP complex RNA-binding subunit)
- LRP1 (Lrp1p)
- MPP6 (Mpp6p)
- MTR3 (exosome non-catalytic core subunit MTR3)
- PAP2 (non-canonical poly(A) polymerase PAP2)
- RRP6 (exosome nuclease subunit RRP6)
- SKI6 (exosome non-catalytic core subunit SKI6)
- TRF5 (non-canonical poly(A) polymerase TRF5)
